Organism: Homo sapiens
Source: miEAA, miRTarBase mature

microRNAs (86):
- hsa-miR-3934-3p
- hsa-miR-133a-3p
- hsa-miR-3158-3p
- hsa-miR-3155a
- hsa-miR-4446-3p
- hsa-miR-192-5p
- hsa-miR-4753-3p
- hsa-miR-133b
- hsa-miR-1343-3p
- hsa-miR-4524b-5p
- hsa-miR-548p
- hsa-let-7g-3p
- hsa-miR-1538
- hsa-miR-4527
- hsa-miR-6513-3p
- hsa-miR-6848-3p
- hsa-miR-3622a-5p
- hsa-miR-3155b
- hsa-miR-9-5p
- hsa-miR-130a-5p
- hsa-miR-597-3p
- hsa-miR-497-5p
- hsa-miR-942-5p
- hsa-miR-484
- hsa-miR-7158-3p
- hsa-miR-2355-5p
- hsa-miR-6503-5p
- hsa-miR-6753-3p
- hsa-miR-6069
- hsa-miR-3146
- hsa-miR-621
- hsa-miR-6843-3p
- hsa-miR-424-5p
- hsa-miR-4446-5p
- hsa-miR-513c-3p
- hsa-miR-1468-3p
- hsa-miR-6795-3p
- hsa-miR-3177-5p
- hsa-miR-6838-5p
- hsa-miR-6821-3p
- hsa-miR-503-5p
- hsa-miR-513a-3p
- hsa-miR-152-5p
- hsa-miR-3679-3p
- hsa-miR-182-3p
- hsa-miR-203a-3p
- hsa-miR-15b-5p
- hsa-miR-511-5p
- hsa-miR-545-3p
- hsa-miR-4745-3p
- hsa-miR-6826-3p
- hsa-miR-6892-3p
- hsa-let-7a-2-3p
- hsa-miR-4423-3p
- hsa-miR-23c
- hsa-miR-646
- hsa-miR-744-5p
- hsa-miR-6887-3p
- hsa-miR-5088-5p
- hsa-miR-6790-3p
- hsa-miR-195-5p
- hsa-miR-606
- hsa-miR-3606-3p
- hsa-miR-6793-3p
- hsa-miR-7107-3p
- hsa-miR-643
- hsa-miR-203b-3p
- hsa-miR-3663-5p
- hsa-miR-135a-3p
- hsa-miR-5582-5p
- hsa-miR-23b-3p
- hsa-miR-4635
- hsa-miR-4524a-5p
- hsa-miR-431-5p
- hsa-miR-16-5p
- hsa-miR-4267
- hsa-miR-4421
- hsa-miR-3120-5p
- hsa-miR-5699-3p
- hsa-miR-6809-3p
- hsa-miR-15a-5p
- hsa-miR-6783-3p
- hsa-miR-675-3p
- hsa-miR-888-3p
- hsa-miR-23a-3p
- hsa-miR-130b-5p

microRNA set: ZNF704
